# Holmes Collins syndrome

Organism: Homo sapiens
Source: Enrichr library Rare Diseases AutoRIF ARCHS4 Predictions
Set type: genes associated with a disease
Resource: https://amp.pharm.mssm.edu/geneshot/

Genes (200):
WNK1, KMT2B, IL6R, FGL2, SLC12A9, ARHGAP45, ITGB2, IL10RA, GRB2, BLOC1S6, RBM15, MAP3K1, HAPSTR1, LILRA6, SMG1P1, FCGR2C, OGT, ATM, HDAC4, LILRB2, PLCB2, KMT2A, APOBR, HERC1, APAF1,
FAM241A, DOCK11, NPL, WDFY3, RASSF2, TLR4, SP1, CD68, EHBP1L1, LYST, MDN1, TEP1, SLC12A6, SPI1, ITGAX, C5AR1, DOCK8, CFP, HCLS1, PTPRE, SPG11, WDR62, TRPM2, ARHGAP4, ARRB2,
ARHGAP30, PDE4DIP, ARAP1, FMNL1, USP24, STAB1, SH3BP1, TCF7, IKZF1, LILRB5, WAS, AP5B1, HAL, CTSS, NBEAL2, TET3, ARHGEF2, TRAPPC10, TLE3, PRPF8, FSIP2, DOT1L, STAT5B, KMT2D, AADACL2,
KLF13, PI4KA, PKD1P6, RREB1, DENND4B, CLN5, SYNE3, HELB, MYO9B, ADGRE2, NUP210, RNF169, AKAP13, AGO2, TLR8, ATP9B, PHF12, MACF1, PCNX1, SMAP2, ZBTB37, ANKLE2, SIRPB2, ITGAM, NIBAN1,
RELT, KYNU, WASH5P, SFT2D2, ADA2, MYO1F, PLEKHM1P1, NCF2, SYMPK, CORO7, FAM78A, SMG1P2, CREBBP, ARHGEF11, HUWE1, SMG1, DOCK2, KRT77, MCM3AP, NRROS, HECTD4, DNM2, HCK, RPAP2, CYB5R4,
FRK, MAP3K3, OGFRL1, CD163, CYTH4, STARD8, LILRA1, SZT2, IL17RA, NLRP12, BPIFC, DDX11, HRH2, USP15, EMILIN2, NCKAP1L, SRRM2, MARCHF1, CHFR, SMCR8, CCDC88B, TLR2, MED13L, GAK, RNF213,
KAT6A, ZNF592, SIGLEC9, SRCAP, NFAM1, OSCAR, TMEM182, SLC43A2, AKNA, PKD1P1, GRK2, RPTOR, TNFRSF1B, CNOT1, LRRC25, MAN2B1, AC013264.1, SSH2, SPEN, CYBB, RORA, MECP2, HIPK1, AOAH, TMEM212,
ARHGEF1, CSF1R, NR2C2, HECA, CFLAR, UBR4, R3HDM2, NAIP, EPB41, CYTH1, CD14, PIK3R5, NLRC5, TMEM45A, VAV1, THEMIS2, TAF1, TRRAP, SLC46A2, SMCHD1, MYCBP2, ADCY7, PILRA, MPEG1, RBM33
